GO term: endosome
Species: Candida albicans SC5314
Database: Gene Ontology annotations
Description: A vacuole to which materials ingested by endocytosis are delivered.
Identifier: GO:0005768
Parent terms: is a cytoplasmic vesicle; part of endomembrane system
Child terms with annotated genes: early endosome (7); late endosome (29); endosome membrane (32); CORVET complex (3); ESCRT complex (15); recycling endosome (2); tubular endosome (1); TRAPPII protein complex (3)
Aspect: cellular component
Evidence codes: IBA biological aspect of ancestor; IDA direct assay; IEA electronic annotation

Genes annotated directly (1):
- STV1 (Stv1p): located in, IDA PMID:23884420

Genes annotated directly: located in, IEA (7):
- APL4 (Apl4p)
- CAALFM_CR05310WA (uncharacterized protein)
- SSO2 (syntaxin)
- APL2 (Apl2p)
- CLC1 (Clc1p)
- APM1 (Apm1p)
- CAALFM_C402670WA (beclin 1)

Genes annotated directly: is active in, IBA (27):
BRO1, CAALFM_C100320WA, CAALFM_C105980WA, CAALFM_C302580CA, CAALFM_C307280CA, CAALFM_C602720CA, CAALFM_C603520CA, CAALFM_C700790WA, CAALFM_C703970CA, CAALFM_CR03130WA, CAALFM_CR04410WA, CAALFM_CR07640CA, DOP1, EMP70, ENT2, ENT3, NEO1, PEP3, PEP8, RIM20, SEC4, SIT1, VPS11, VPS16, VPS17,
VPS34, VPS4

Further genes annotated to more specific terms (57):
- AGE1 (Age1p)
- APE2 (metallo-aminopeptidase)
- APL5 (Apl5p)
- BOI2 (Boi2p)
- CAALFM_C102510WA (uncharacterized protein)
- CAALFM_C104340CA (uncharacterized protein)
- CAALFM_C105120WA (amino acid transporter)
- CAALFM_C105320CA (uncharacterized protein)
- CAALFM_C108340CA (uncharacterized protein)
- CAALFM_C110840CA (uncharacterized protein)
- CAALFM_C111920WA (uncharacterized protein)
- CAALFM_C200870WA (uncharacterized protein)
- CAALFM_C202840CA (uncharacterized protein)
- CAALFM_C304360WA (uncharacterized protein)
- CAALFM_C405160CA (uncharacterized protein)
- CAALFM_C405790WA (transport protein particle complex II subunit)
- CAALFM_C406650WA (sorting nexin 1)
- CAALFM_C502830WA (uncharacterized protein)
- CAALFM_C602180WA (uncharacterized protein)
- CAALFM_C604370WA (uncharacterized protein)
- CAALFM_CR03960CA (uncharacterized protein)
- CAALFM_CR08430WA (uncharacterized protein)
- CAALFM_CR10390WA (TRAPP subunit)
- CSU57
- CTA1 (Cta1p)
- FAB1 (1-phosphatidylinositol-3-phosphate 5-kinase)
- GEF2 (Gef2p)
- GVP36 (Gvp36p)
- HSE1 (ESCRT-0 subunit protein)
- LKH1 (bifunctional aminopeptidase/epoxide hydrolase)
- MON2 (Mon2p)
- NHX1 (bifunctional K:H/Na:H antiporter)
- PEP1 (type I sorting receptor)
- SNF7 (ESCRT-III subunit protein)
- SNX4 (Snx4p)
- TEP1 (putative phosphatidylinositol-3,4,5-trisphosphate 3-phosphatase)
- VPS13 (membrane morphogenesis protein)
- VPS15 (ubiquitin-binding serine/threonine protein kinase)
- VPS2 (ESCRT-III subunit protein)
- VPS21 (Rab family GTPase)
- VPS22 (ESCRT-II subunit protein)
- VPS23 (ubiquitin-binding ESCRT-I subunit protein)
- VPS24 (ESCRT-III subunit protein)
- VPS27 (ESCRT-0 subunit protein)
- VPS28 (ESCRT-I subunit protein)
- VPS3
- VPS33 (tethering complex ATP-binding subunit)
- VPS35 (retromer subunit)
- VPS36 (ESCRT-II subunit protein)
- VPS41 (Vps41p)
- VPS8 (CORVET complex membrane-binding subunit)
- VTI1 (v-SNARE protein)
- YPT31 (Rab family GTPase)
- YPT52 (Rab family GTPase)
- YPT53 (Rab family GTPase)
- YPT7 (Ypt7p)
- YPT72 (Rab family GTPase)
